Organism: Homo sapiens
Source: Gene Ontology annotations
Aspect: molecular function
Evidence codes: IBA biological aspect of ancestor; IDA direct assay; IEA electronic annotation

Genes annotated directly (4):
- ING3 (inhibitor of growth family member 3): enables, IDA PMID:16387653
- KAT5 (lysine acetyltransferase 5): enables, IDA PMID:33076429; IBA
- KAT6A (lysine acetyltransferase 6A): enables, IDA PMID:11742995
- KAT8 (lysine acetyltransferase 8): contributes to, IDA PMID:20018852 | enables, IDA (part of positive regulation of DNA-templated transcription) PMID:21217699; IDA PMID:27768893; IDA PMID:31794431; IDA PMID:33467728; 4 more

Shown not to apply (4):
- KAT7 (lysine acetyltransferase 7): enables, IDA PMID:16387653
- JADE1 (jade family PHD finger 1): contributes to, IDA PMID:16387653
- JADE2 (jade family PHD finger 2): enables, IDA PMID:16387653
- ING4 (inhibitor of growth family member 4): contributes to, IDA PMID:16387653

Complexes and other annotated entities (2):
- NSL histone acetyltransferase complex: enables, IDA PMID:20018852
- MSL histone acetyltransferase complex: enables, IDA PMID:16227571

GO term: histone H4K16 acetyltransferase activity
Catalysis of the reaction: acetyl-CoA + histone H4 L-lysine (position 16) = CoA + histone H4 N6-acetyl-L-lysine (position 16). This reaction represents the addition of an acetyl group to the lysine at position 16 of histone H4.
Identifier: GO:0046972
Synonyms: histone acetylase activity (H4-K16 specific); histone acetyltransferase activity (H4-K16 specific); histone lysine acetyltransferase activity (H4-K16 specific)
Parent terms: is a histone H4 acetyltransferase activity
